Gene set: Citrullinemia type I
Species: Homo sapiens
Database: Enrichr library Rare Diseases GeneRIF ARCHS4 Predictions
Set type: genes associated with a disease
Resource: https://www.ncbi.nlm.nih.gov/gene/about-generif

Genes (200):
AADAC, ABCG8, ACAA1, ACADVL, ACOX2, ACSM5, ACY1, ADH1A, ADH1C, ADH6, AFM, AGXT, AGXT2, AKR1C4, AKR7A3, ALB, ALDH4A1, ALDOB, AMBP, ANG, ANGPTL3, ANPEP, APCS, APOA4, APOA5,
APOC1, APOC2, APOC3, APOC4-APOC2, ARG1, ARHGEF16, ASGR2, BAAT, C2, C3P1, C4BPA, C6, C8A, C8B, CCL15-CCL14, CDHR2, CDHR5, CERS2, CES1, CES2, CFB, CFHR2, CFHR5, CGN, CIDEB,
CLDN7, CLRN3, CPB2, CREB3L3, CYP2A6, CYP2C18, CYP2C8, CYP2C9, CYP2D6, CYP2E1, CYP2J2, CYP4A11, CYP4F12, CYP4F2, CYP8B1, DCXR, DGAT1, DPYS, ENTPD5, ENTPD8, EPHX1, EPS8L2, EPS8L3, ERBB3, ESRRA,
F11, F12, F13B, F2, F7, F9, FABP1, FGA, FGB, FGG, FMO3, FTCD, G6PC1, GBA3, GJB1, GLTPD2, GLYCTK, GPT, GSTA1, HAO1, HAO2, HDHD3, HGD, HKDC1, HMGCS2,
HNF4A, HP, HPD, HPN, HPR, HPX, HRG, HSD17B6, INHBC, ITIH1, ITIH4, KHK, KIAA2013, KNG1, LSR, MAT1A, MBL2, MGAT4B, MISP, MOGAT2, MST1, MTND4P20, MTTP, MYO15B, NAT2,
NECTIN2, NR1H4, NR1I2, NR2F6, ORM1, ORM2, OTC, PAH, PC, PCK1, PCK2, PCYT2, PEPD, PLA2G12B, PLCB3, PLG, PLGLB2, PON1, POR, PPP1R16A, PRAP1, PROC, PRODH2, PRR15L, PRSS8,
RAB17, RBP4, RBP5, REEP6, RP4-608O15.3, RP5-966M1.6, RXRA, SAA4, SDS, SEC16B, SELENOP, SERPINA1, SERPINA4, SERPINC1, SHMT1, SHROOM1, SLC10A1, SLC12A7, SLC22A1, SLC22A7, SLC23A1, SLC25A1, SLC25A10, SLC25A47, SLC26A1,
SLC27A2, SLC28A1, SLC2A2, SLC38A3, SLC39A5, SLC67A1, SLCO1B1, STARD10, TDO2, TJP3, TKFC, TM4SF5, TMEM176A, TMEM253, TMEM37, TMEM82, TMPRSS6, TST, UGT1A3, UGT1A4, UGT1A9, UGT2B4, UGT2B7, UROC1, VTN
